positive regulation of histone deacetylase activity (GO:1901727)
Homo sapiens, miEAA, GO Annotations indirect mature

microRNAs (189):
hsa-let-7b-5p, hsa-miR-1-3p, hsa-miR-1-5p, hsa-miR-101-3p, hsa-miR-101-5p, hsa-miR-106a-5p, hsa-miR-106b-5p, hsa-miR-107, hsa-miR-10a-5p, hsa-miR-10b-5p, hsa-miR-1227-3p, hsa-miR-124-3p, hsa-miR-1245b-3p, hsa-miR-1252-3p, hsa-miR-125a-3p, hsa-miR-125a-5p, hsa-miR-126-3p, hsa-miR-126-5p, hsa-miR-1277-5p, hsa-miR-1293, hsa-miR-133a-3p, hsa-miR-134-5p, hsa-miR-140-5p, hsa-miR-141-5p, hsa-miR-145-5p,
hsa-miR-147a, hsa-miR-150-5p, hsa-miR-15a-5p, hsa-miR-15b-5p, hsa-miR-16-1-3p, hsa-miR-16-5p, hsa-miR-17-5p, hsa-miR-181a-5p, hsa-miR-185-5p, hsa-miR-186-5p, hsa-miR-193b-5p, hsa-miR-195-5p, hsa-miR-197-3p, hsa-miR-199a-3p, hsa-miR-199a-5p, hsa-miR-200b-3p, hsa-miR-200c-3p, hsa-miR-203a-3p, hsa-miR-205-3p, hsa-miR-205-5p, hsa-miR-206, hsa-miR-20a-5p, hsa-miR-20b-5p, hsa-miR-21-5p, hsa-miR-218-5p,
hsa-miR-296-5p, hsa-miR-297, hsa-miR-299-3p, hsa-miR-29a-3p, hsa-miR-29b-3p, hsa-miR-29c-3p, hsa-miR-302d-3p, hsa-miR-3126-5p, hsa-miR-3149, hsa-miR-3163, hsa-miR-3170, hsa-miR-3187-3p, hsa-miR-320a-3p, hsa-miR-329-3p, hsa-miR-330-3p, hsa-miR-335-5p, hsa-miR-34a-5p, hsa-miR-34b-3p, hsa-miR-361-5p, hsa-miR-362-3p, hsa-miR-3620-3p, hsa-miR-363-5p, hsa-miR-3646, hsa-miR-3654, hsa-miR-3662,
hsa-miR-369-3p, hsa-miR-3690, hsa-miR-372-3p, hsa-miR-373-3p, hsa-miR-374a-5p, hsa-miR-374b-3p, hsa-miR-374b-5p, hsa-miR-378a-3p, hsa-miR-378b, hsa-miR-378c, hsa-miR-378d, hsa-miR-378e, hsa-miR-378f, hsa-miR-378h, hsa-miR-378i, hsa-miR-383-5p, hsa-miR-3918, hsa-miR-3924, hsa-miR-3925-3p, hsa-miR-3941, hsa-miR-410-3p, hsa-miR-411-5p, hsa-miR-422a, hsa-miR-423-3p, hsa-miR-424-5p,
hsa-miR-4254, hsa-miR-4263, hsa-miR-429, hsa-miR-4423-5p, hsa-miR-4435, hsa-miR-4438, hsa-miR-4483, hsa-miR-4497, hsa-miR-451b, hsa-miR-4524a-5p, hsa-miR-4524b-5p, hsa-miR-455-5p, hsa-miR-4645-5p, hsa-miR-4662a-5p, hsa-miR-4673, hsa-miR-4685-5p, hsa-miR-4701-5p, hsa-miR-4715-3p, hsa-miR-4719, hsa-miR-4735-5p, hsa-miR-4775, hsa-miR-4789-5p, hsa-miR-495-3p, hsa-miR-497-5p, hsa-miR-503-5p,
hsa-miR-504-5p, hsa-miR-515-5p, hsa-miR-5193, hsa-miR-519e-5p, hsa-miR-520g-3p, hsa-miR-520h, hsa-miR-548s, hsa-miR-5580-5p, hsa-miR-567, hsa-miR-568, hsa-miR-5682, hsa-miR-5688, hsa-miR-5692a, hsa-miR-5692b, hsa-miR-5692c, hsa-miR-5694, hsa-miR-576-5p, hsa-miR-588, hsa-miR-590-3p, hsa-miR-598-5p, hsa-miR-603, hsa-miR-646, hsa-miR-6501-5p, hsa-miR-660-3p, hsa-miR-670-5p,
hsa-miR-6740-3p, hsa-miR-6741-5p, hsa-miR-6745, hsa-miR-6748-5p, hsa-miR-6756-5p, hsa-miR-6759-5p, hsa-miR-6766-5p, hsa-miR-6769a-5p, hsa-miR-6769b-5p, hsa-miR-6793-5p, hsa-miR-6802-3p, hsa-miR-6832-5p, hsa-miR-6837-3p, hsa-miR-6837-5p, hsa-miR-6838-5p, hsa-miR-6855-5p, hsa-miR-6865-3p, hsa-miR-6868-5p, hsa-miR-6870-3p, hsa-miR-6871-3p, hsa-miR-6872-3p, hsa-miR-6873-5p, hsa-miR-6875-5p, hsa-miR-6890-5p, hsa-miR-6895-5p,
hsa-miR-7-1-3p, hsa-miR-7-2-3p, hsa-miR-7106-3p, hsa-miR-7113-5p, hsa-miR-7151-3p, hsa-miR-718, hsa-miR-744-3p, hsa-miR-766-3p, hsa-miR-8485, hsa-miR-9-5p, hsa-miR-93-5p, hsa-miR-942-3p, hsa-miR-942-5p, hsa-miR-95-5p
